# PMC2819754__F1

Organism: Homo sapiens
Source: Harmonizome dataset PFOCR Pathway Figure Associations 2024
Set type: pathway
Association: protein-pathway associations extracted from figures in published literature
Measurement: association by literature curation

Transcriptional regulation of the differentiation of Th1 cells (Pathway Figure Optical Character Recognition, )

Genes (8):
APC CD28 FOS IFNG JAK2 STAT1 STAT4 TYK2

Study: PMC2819754
Link: https://pfocr.wikipathways.org/figures/PMC2819754__F1.html
